Organism: Homo sapiens
Source: Harmonizome dataset DisGeNET Gene-Disease Associations
Set type: disease
Association: gene-disease associations curated from genetic association studies
Measurement: genetic association by data aggregation from genome-wide association and other genetic association studies

Genes (9):
- CD274 (CD274 molecule)
- CD5 (CD5 molecule)
- EGFR (epidermal growth factor receptor)
- EZH2 (enhancer of zeste 2 polycomb repressive complex 2 subunit)
- KIT (KIT proto-oncogene, receptor tyrosine kinase)
- LY75 (lymphocyte antigen 75)
- LY75-CD302 (LY75-CD302 readthrough)
- NTRK1 (neurotrophic receptor tyrosine kinase 1)
- RET (ret proto-oncogene)

Set: Thymic Squamous Cell Carcinoma
Link: https://www.disgenet.org/browser/0/1/0/C1336082
